# RP11-86H7.3

Organism: Homo sapiens
Source: miEAA, NPInter mature

microRNAs (1):
- hsa-miR-135b-5p
